raloxifene BOSS
Homo sapiens, Enrichr library DSigDB

Set type: genes related to a drug: targets, kinase assay hits, perturbation signatures and literature links
Resource: http://tanlab.ucdenver.edu/DSigDB/DSigDBv1.0/

Genes (51):
IL6R, HLP, TP53, HSPB1, GLS, BCL2, INS, CYP1A2, TNFRSF11A, SHBG, TCP1, CYP3A4, EREG, MERTK, CYP2B6, MAPK3, CYP2C19, BTF3P11, TNFSF11, RALA, IL6ST, ATXN2, XDH, MAPT, CCNL2,
BEST1, HSD17B10, PTH, CYP19A1, PGR, TNF, SOST, CYP2C8, ITGA4, CBX1, IGFBP1, IL6, EPHB2, ALDH1A1, THPO, CYP2D6, AOX1, CEACAM1, GYPE, UGT1A10, ESR2, ESR1, CYGB, EGFR, CASP3,
VEGFA
